phosphatidylinositol 3-kinase complex
Gallus gallus, Gene Ontology annotations

A protein complex capable of phosphatidylinositol 3-kinase activity and containing subunits of any phosphatidylinositol 3-kinase (PI3K) enzyme. These complexes are divided in three classes (called I, II and III) that differ for their presence across taxonomic groups and for the type of their constituents. Catalytic subunits of phosphatidylinositol 3-kinase enzymes are present in all 3 classes; regulatory subunits of phosphatidylinositol 3-kinase enzymes are present in classes I and III; adaptor proteins have been observed in class II complexes and may be present in other classes too.

Identifier: GO:0005942
Synonyms: 1-phosphatidylinositol 3-kinase complex; phosphoinositide 3-kinase complex; PI3K complex
Parent terms: is a transferase complex, transferring phosphorus-containing groups; is a membrane protein complex; part of extrinsic component of membrane
Child terms with annotated genes: phosphatidylinositol 3-kinase complex, class III (7); phosphatidylinositol 3-kinase complex, class I (6)
Aspect: cellular component
Evidence codes: IBA biological aspect of ancestor; IEA electronic annotation

Genes annotated directly (4):
- PIK3R5 (phosphoinositide-3-kinase regulatory subunit 5): part of, IBA
- PIK3R6 (phosphoinositide-3-kinase regulatory subunit 6): part of, IBA
- PIK3CD (phosphatidylinositol-4,5-bisphosphate 3-kinase catalytic subunit delta): part of, IBA
- PIK3CA (phosphatidylinositol-4,5-bisphosphate 3-kinase catalytic subunit alpha): part of, IEA

Further genes annotated to more specific terms (10):
- ATG14 (autophagy related 14)
- RB1CC1 (RB1 inducible coiled-coil 1)
- ULK1 (unc-51 like autophagy activating kinase 1)
- PIK3R2 (phosphoinositide-3-kinase regulatory subunit 2)
- BECN1 (beclin 1)
- PIK3R3 (phosphoinositide-3-kinase regulatory subunit 3)
- UVRAG (UV radiation resistance associated)
- PIK3R1 (phosphoinositide-3-kinase regulatory subunit 1)
- NRBF2 (nuclear receptor binding factor 2)
- PIK3R4 (phosphoinositide-3-kinase regulatory subunit 4)
